Organism: Homo sapiens
Source: GenCC gene-disease validity submissions

Genes (1):
- SOX3 (SRY-box transcription factor 3): definitive (x-linked, G2P)

Disease: 46,XX sex reversal 3
Identifier: MONDO:0010442
